Organism: Sus scrofa
Source: Gene Ontology annotations
Aspect: biological process
Evidence codes: IEA electronic annotation

Genes annotated directly (1):
- IL17F (interleukin 17F): involved in, IEA

Further genes annotated to more specific terms (8):
CD84 IL12B IL17D IL18 IL23A ISL1 RIGI TLR9

GO term: regulation of granulocyte macrophage colony-stimulating factor production
Any process that modulates the frequency, rate, or extent of granulocyte macrophage colony-stimulating factor production.
Identifier: GO:0032645
Synonyms: regulation of GM-CSF production; regulation of granulocyte macrophage colony stimulating factor production
Parent terms: is a regulation of cytokine production; is a regulation of protein metabolic process
Regulates: regulates granulocyte macrophage colony-stimulating factor production
Child terms with annotated genes: negative regulation of granulocyte macrophage colony-stimulating factor production (1); positive regulation of granulocyte macrophage colony-stimulating factor production (7)
